microRNA set: GO0031901 early endosome membrane
Species: Homo sapiens
Database: miEAA, miRWalk GO mature

microRNAs (101):
hsa-miR-100-5p, hsa-miR-760, hsa-miR-222-3p, hsa-miR-451a, hsa-miR-155-5p, hsa-let-7e-5p, hsa-miR-125b-5p, hsa-miR-197-3p, hsa-miR-28-5p, hsa-let-7g-5p, hsa-miR-152-3p, hsa-miR-93-5p, hsa-miR-200b-3p, hsa-miR-186-5p, hsa-miR-193b-3p, hsa-miR-130b-3p, hsa-miR-320b, hsa-miR-23b-3p, hsa-miR-101-3p, hsa-miR-328-3p, hsa-miR-95-3p, hsa-miR-484, hsa-miR-18a-5p, hsa-miR-7-5p, hsa-miR-324-3p,
hsa-miR-107, hsa-miR-338-3p, hsa-miR-548b-3p, hsa-miR-106b-5p, hsa-miR-31-3p, hsa-miR-141-3p, hsa-miR-200a-3p, hsa-miR-16-5p, hsa-miR-130a-3p, hsa-miR-98-5p, hsa-miR-9-5p, hsa-miR-148b-3p, hsa-let-7a-5p, hsa-miR-1-3p, hsa-miR-375-3p, hsa-miR-877-3p, hsa-miR-17-5p, hsa-miR-423-3p, hsa-miR-15a-5p, hsa-miR-10b-5p, hsa-miR-598-3p, hsa-miR-132-3p, hsa-miR-92b-3p, hsa-let-7c-5p, hsa-miR-30a-5p,
hsa-miR-200c-3p, hsa-miR-421, hsa-miR-505-3p, hsa-miR-218-5p, hsa-miR-423-5p, hsa-let-7b-5p, hsa-miR-21-5p, hsa-miR-149-5p, hsa-miR-32-5p, hsa-miR-615-3p, hsa-miR-26b-5p, hsa-miR-125a-5p, hsa-miR-221-3p, hsa-miR-27a-3p, hsa-miR-33a-5p, hsa-miR-769-5p, hsa-miR-10a-5p, hsa-miR-30c-5p, hsa-miR-335-5p, hsa-miR-19b-3p, hsa-miR-92a-3p, hsa-miR-589-5p, hsa-miR-22-3p, hsa-miR-744-5p, hsa-miR-103a-3p,
hsa-miR-148a-3p, hsa-miR-183-5p, hsa-miR-30b-5p, hsa-miR-320a-3p, hsa-miR-30c-2-3p, hsa-miR-378a-3p, hsa-miR-296-3p, hsa-miR-196a-5p, hsa-miR-429, hsa-miR-19a-3p, hsa-miR-128-3p, hsa-miR-652-3p, hsa-miR-877-5p, hsa-miR-340-5p, hsa-miR-215-5p, hsa-miR-296-5p, hsa-miR-124-3p, hsa-miR-96-5p, hsa-miR-192-5p, hsa-miR-361-5p, hsa-miR-151a-5p, hsa-miR-26a-5p, hsa-miR-34a-5p, hsa-miR-509-3p, hsa-miR-28-3p,
hsa-miR-433-3p
